GO term: translation reinitiation
Species: Pseudomonas aeruginosa PAO1
Database: Gene Ontology annotations
Description: A gene-specific translational control mechanism where the small ribosomal subunit remains attached to the mRNA following termination of translation, then resumes scanning on the same mRNA molecule and initiates again at a downstream start site. Reinitiation depends on de novo recruitment of the ternary complex that is required to recognize the next AUG codon.
Identifier: GO:0002188
Parent terms: is a cytoplasmic translational initiation
Aspect: biological process
Evidence codes: IBA biological aspect of ancestor

Genes annotated directly (1):
- PA4840 (translation initiation factor Sui1): involved in, IBA
